# SKOV3 OVARY

Organism: Homo sapiens
Source: Enrichr library Cancer Cell Line Encyclopedia
Set type: genes highly expressed in a cancer cell line relative to other lines
Resource: https://portals.broadinstitute.org/ccle/home

Genes (58):
ZNF677 PTGIS ZFP2 PTPRB LOC100287558 HAPLN4 M1 ARMH4 ZNF626 CDH16 RASL12 IDO1 TCF24 DMRT3 COX7B2 PCDHB15 MSR1 PAPLN UGT1A6 IGFN1 TRPC6 PRR5L FGF18 STARD3 GPR17
CES2 ADAMTSL3 SC5D PPP1R1B TM6SF2 NMUR2 LOC100505963 CALB1 ESR1 PCDHA3 LOC100506271 SOX17 M1AP DCAF12L1 ERBB2 COL4A3 SYT15 ACTN3 RESF1 ATP8B3 PAX8 RBP4 SYT16 LHX1 PDXK
MAL WNT7A LOC100506476 MFAP3L S100A5 ZNF781 RXFP1 LOC151760
